Tead3
Mus musculus, miEAA, miRTarBase mature

microRNAs (7):
mmu-miR-344d-3p, mmu-miR-344e-3p, mmu-miR-369-3p, mmu-miR-374b-5p, mmu-miR-374c-5p, mmu-miR-410-3p, mmu-miR-466n-3p
